Organism: Homo sapiens
Source: Alliance of Genome Resources disease annotations
Evidence codes: IAGP association of genotype and phenotype

Associated genes (1):
- GABRG2 (gamma-aminobutyric acid type A receptor subunit gamma2): implicated, IAGP

Disease: developmental and epileptic encephalopathy 74
A developmental and epileptic encephalopathy characterized by onset in the first months of life of refractory seizures and severe global developmental delay with hypotonia, severe motor impairment, roving eye movements, and absent language that has material basis in heterozygous mutation in the GABRG2 gene on chromosome 5q34.
Identifier: DOID:0112210
Synonyms: DEE74; early infantile epileptic encephalopathy 74; EIEE74
Parent terms: is a early infantile epileptic encephalopathy; is a autosomal dominant disease; is a developmental and epileptic encephalopathy
